myofibroma
Homo sapiens, Harmonizome dataset DISEASES Text-mining Gene-Disease Association Evidence Scores

Set type: disease
Association: gene-disease associations from automated text-mining of biomedical literature
Measurement: association by text-mining

Genes (22):
- CALD1 (caldesmon 1)
- CD34 (CD34 molecule)
- CD1A (CD1a molecule)
- MB (myoglobin)
- IVL (involucrin)
- MYOG (myogenin)
- HMGA2 (high mobility group AT-hook 2)
- HBA1 (hemoglobin subunit alpha 1)
- HBA2 (hemoglobin subunit alpha 2)
- S100P (S100 calcium binding protein P)
- ENO2 (enolase 2)
- NOTCH2 (notch receptor 2)
- NOTCH2NLA (notch 2 N-terminal like A)
- F8 (coagulation factor VIII)
- PGK1 (phosphoglycerate kinase 1)
- MYH11 (myosin heavy chain 11)
- MDM2 (MDM2 proto-oncogene)
- CTSK (cathepsin K)
- MYOD1 (myogenic differentiation 1)
- NOTCH3 (notch receptor 3)
- MLANA (melan-A)
- NOTCH4 (notch receptor 4)
